# protein import into mitochondrial intermembrane space

Organism: Dictyostelium discoideum
Source: Gene Ontology annotations
Aspect: biological process
Evidence codes: IBA biological aspect of ancestor; ISS sequence or structural similarity

The import of proteins from the cytosol across the outer mitochondrial membrane into the intermembrane space.

Genes annotated directly (2):
- aif (apoptosis inducing factor): involved in, ISS
- DDB_G0270180 (hypothetical protein): involved in, IBA

Identifier: GO:0045041
Synonyms: mitochondrial intermembrane space protein import; protein import into mitochondrial IMS; protein transport into mitochondrial IMS; protein transport into mitochondrial intermembrane space
Parent terms: is a mitochondrial protein import pathway
Child terms with annotated genes: protein import into the intermembrane space via the disulfide relay system (1)
